# PMC2887084__F1

Organism: Homo sapiens
Source: Harmonizome dataset PFOCR Pathway Figure Associations 2024
Set type: pathway
Association: protein-pathway associations extracted from figures in published literature
Measurement: association by literature curation

New Strategies in Head and Neck Cancer: epidermal growth factor receptor inhibition in head and neck cancer. (Pathway Figure Optical Character Recognition, )

Genes (9):
CCND1, EGF, HBEGF, TGFA, GRB2, HRAS, SRC, MTOR, PTEN

Study: PMC2887084
Link: https://pfocr.wikipathways.org/figures/PMC2887084__F1.html
